auxotrophy: normal
Candida albicans SC5314, Candida Genome Database phenotype annotations

The inability of an organism to synthesize a specified organic compound required for its growth.

Genes whose perturbation gives this phenotype (1):
- MET32: null, homozygous diploid, classical genetics, on medium lacking methionine, fully viable PMID:33724418
